bisphosphoglycerate mutase activity
Gallus gallus, Gene Ontology annotations

Catalysis of the reaction: 3-phospho-D-glyceroyl phosphate = 2,3-bisphospho-D-glycerate.

Identifier: GO:0004082
Parent terms: is a intramolecular phosphotransferase activity
Aspect: molecular function
Evidence codes: IBA biological aspect of ancestor; IEA electronic annotation; ISS sequence or structural similarity

Genes annotated directly (2):
- BPGM (bisphosphoglycerate mutase): enables, IEA; IBA
- PGAM1 (phosphoglycerate mutase 1): enables, IEA; ISS
